Organism: Mus musculus
Source: MSigDB 2026.2.Mm, Mammalian Phenotype Ontology

Members (5):
- Fgfr3 (fibroblast growth factor receptor 3)
- Dnmt3a (DNA methyltransferase 3A)
- Clec11a (C-type lectin domain family 11, member a)
- Col1a1 (collagen, type I, alpha 1)
- Ppib (peptidylprolyl isomerase B)

Set: MP_DECREASED_FEMUR_MAXIMAL_LOAD
decrease in the maximal load (N) that can be sustained by the femur
Exact source: MP:0013633
